Organism: Danio rerio
Source: FishEnrichr library GO Molecular Function 2018
Set type: genes annotated to a Gene Ontology molecular function

Genes (88):
zgc:113102, srfa, klf2a, tbxta, max, mideasa, cdk13, lef1, tcf7l1a, bcl11ba, srfb, znf296, taf2, taf7, tomm20a, sall1b, tead1a, grhl2b, tbx16, irf1b, ikzf1, taf3, tead3b, wnt11, si:ch211-89o9,
rfx3, tcf7l1b, rest, tead1b, taf9, irf7, mideasb, rcor2, si:ch211-212k18, si:dkey-94l16, irf3, zfhx3b, macroh2a2, vsx1, bcl11bb, smad4a, si:ch73-386h18, bcl11aa, tead3a, arid4a, arid5b, zbtb12, si:dkey-19b23, zgc:77151, znf541,
rcor3, zgc:174574, sall4, tbpl2, znf692, carm1, rfx6, LOC101882465, zfhx4, ikzf2, tcf7l2, LOC100332847, sall3b, tcf20, rreb1a, smad5, LOC100535969, si:ch73-109d9, sall2, cdk12, mgaa, rai1, rcor1, sall1a, si:ch211-165g14,
ikzf5, ash2l, zgc:113377, arid5a, cdk9, si:ch73-138e16, bcl11ab, men1, rreb1b, creb3l2, tcf7, znf148, sall3a

Set: regulatory region DNA binding (GO:0000975)
